GO term: fatty acid transport
Species: Mus musculus
Database: Gene Ontology annotations
Description: The directed movement of fatty acids into, out of or within a cell, or between cells, by means of some agent such as a transporter or pore. Fatty acids are aliphatic monocarboxylic acids liberated from naturally occurring fats and oils by hydrolysis.
Identifier: GO:0015908
Parent terms: is a lipid transport; is a monocarboxylic acid transport
Child terms with annotated genes: medium-chain fatty acid transport (2); prostaglandin transport (16); long-chain fatty acid transport (55); short-chain fatty acid transport (8); fatty acid transmembrane transport (13)
Aspect: biological process
Evidence codes: IBA biological aspect of ancestor; IDA direct assay; IEA electronic annotation; IEP expression pattern; IMP mutant phenotype; ISO sequence orthology

Genes annotated directly (20):
- Slc27a2 (solute carrier family 27 (fatty acid transporter), member 2): acts upstream of or within, IDA PMID:9271215
- Pla2g4f (phospholipase A2, group IVF): acts upstream of or within, IDA PMID:17293613
- Hnf1a (HNF1 homeobox A): acts upstream of or within, IMP PMID:10852923
- Fabp1 (fatty acid binding protein 1, liver): acts upstream of or within, IMP PMID:30910689 | involved in, IBA
- Slc27a1 (solute carrier family 27 (fatty acid transporter), member 1): acts upstream of or within, IDA PMID:12533547; IMP PMID:17130465; IDA PMID:9671728
- Fabp2 (fatty acid binding protein 2, intestinal): involved in, IBA; IEA
- Slc27a4 (solute carrier family 27 (fatty acid transporter), member 4): involved in, IEA; ISO
- Kcnj8 (potassium inwardly-rectifying channel, subfamily J, member 8): acts upstream of or within, IMP PMID:26828268
- Slc43a3 (solute carrier family 43, member 3): involved in, IEA
- Arv1 (ARV1 homolog, fatty acid homeostasis modulator): acts upstream of or within, IMP PMID:29491146
- Lypla1 (lysophospholipase 1): involved in, IEA; ISO
- Zdhhc5 (zinc finger, DHHC domain containing 5): acts upstream of or within, ISO
- Ppard (peroxisome proliferator activator receptor delta): involved in, IEP PMID:14676330
- Got2 (glutamatic-oxaloacetic transaminase 2, mitochondrial): involved in, IEA
- Slc27a5 (solute carrier family 27 (fatty acid transporter), member 5): acts upstream of or within, IDA PMID:9671728
- Crot (carnitine O-octanoyltransferase): acts upstream of or within, IDA PMID:6436243 | involved in, IEA
- Cd36 (CD36 molecule): acts upstream of or within, ISO | involved in, ISO; IEA
- Lyn (Lyn proto-oncogene, Src family tyrosine kinase): acts upstream of or within, ISO | involved in, ISO
- Slc25a17 (solute carrier family 25 (mitochondrial carrier, peroxisomal membrane protein), member 17): involved in, IEA; ISO
- Mfsd2a (MFSD2 lysolipid transporter A, lysophospholipid): involved in, IMP PMID:24828044; IBA; IEA; ISO

Genes annotated directly: involved in, IBA (11):
Fabp6, Fabp4, Rbp2, Fabp12, Crabp2, Crabp1, Fabp5, Pmp2, Rbp7, Rbp1, Fabp7

Genes annotated directly: involved in, ISO (5):
Acsl1 Acsl4 Acsl5 Acsl6 Slc27a3

Further genes annotated to more specific terms (66):
Cpt2, Abcc1, Ptgs2, Nmur2, Abcd3, Ucp2, Pnpla8, Acsl3, Lep, Fabp9, Anxa1, Pla2g4a, Nos2, Drd2, Abcd4, Fabp3, Abcc4, Slc22a6, Pla2g12a, Slc22a22, Proca1, Pla2g2d, Slc5a8, Pla2g2c, Abcd2,
Pla2g1b, Slc22a26, Nmb, Slco1b2, Slc22a29, Pla2g10, Pla2g5, Lhcgr, Apoe, Slc22a19, Drd3, Rps6kb1, Slc27a6, Cpt1b, Slc2a1, Pla2g12b, Abcc2, Bdkrb2, Slc22a7, Ace, Slc22a8, Slc22a27, Pparg, Slco3a1, Plin2,
Slc22a1, Spx, Slc22a30, Pla2g3, Slco2a1, Slc25a20, Drd4, Abcd1, Slc22a28, Pla2g2f, Oc90, Slco4a1, Slco2b1, Kiss1r, Slc22a2, Pla2g2e
